# Primordial Germ cell:Undefined

Organism: Homo sapiens
Source: Enrichr library CellMarker Augmented 2021
Set type: marker genes of a cell type
Resource: http://biocc.hrbmu.edu.cn/CellMarker/

Genes (20):
IFITM1, NANOS2, DDX4, SLC2A3, SOX2, SMAD5, ITGA6, PUM2, EPCAM, IFITM3, PRDM14, PRDM1, CCNA2, SMAD1, FUT4, POU5F1, IFITM2, SMAD4, DPPA3, POU2F1
